Organism: Homo sapiens
Source: Probes & Drugs

Targets (4):
- ALDH1A1 (aldehyde dehydrogenase 1 family member A1): biochemical pActivity 4.65
- PKM (pyruvate kinase M1/2): biochemical pActivity 5.8
- RORC (RAR related orphan receptor C): biochemical pActivity 5.1
- LMNA (lamin A/C): biochemical pActivity 4.65

Compound: WAY-643327
